Organism: Homo sapiens
Source: miEAA, NPInter mature

microRNAs (10):
hsa-miR-30b-3p, hsa-miR-23c, hsa-miR-23b-3p, hsa-miR-375-3p, hsa-miR-130a-3p, hsa-miR-342-3p, hsa-miR-23a-3p, hsa-miR-30e-3p, hsa-miR-30d-3p, hsa-miR-28-3p

microRNA set: PDCD2L
